# Myxomatous Mitral Valve Prolapse 3

Organism: Homo sapiens
Source: Rat Genome Database disease ontology annotations
Evidence codes: EXP inferred from experiment; IAGP association of genotype and phenotype

Genes annotated directly (1):
- DZIP1 (DAZ interacting zinc finger protein 1): EXP from CTD; IAGP from OMIM

Identifier: DOID:9007938
Synonyms: MITRAL VALVE PROLAPSE 3; MMVP3; MVP3
Parent terms: is a mitral valve prolapse
